Organism: Danio rerio
Source: Gene Ontology annotations
Aspect: cellular component
Evidence codes: IBA biological aspect of ancestor; IEA electronic annotation; ISS sequence or structural similarity

Genes annotated directly (3):
- gemin2 (gem nuclear organelle associated protein 2): part of, IEA
- gemin6 (gem nuclear organelle associated protein 6): part of, IBA
- smn1 (survival of motor neuron 1, telomeric): part of, ISS; IBA

GO term: SMN complex
A protein complex that contains the survival motor neuron (SMN) protein and at least eight additional integral components, including the Gemin2-8 and Unrip proteins; the complex is found in the cytoplasm and in nuclear Gems, and is involved in spliceosomal snRNP assembly in the cytoplasm and in pre-mRNA splicing in the nucleus.
Identifier: GO:0032797
Synonyms: SMN core complex; survival motor neuron complex
Parent terms: is a Sm-like protein family complex; part of SMN-Sm protein complex
